Organism: Mus musculus
Source: MSigDB 2026.2.Mm, Mammalian Phenotype Ontology

Members (17):
- Adamts1 (ADAM metallopeptidase with thrombospondin type 1 motif 1)
- Apoe (apolipoprotein E)
- Cdkn1b (cyclin dependent kinase inhibitor 1B)
- Chgb (chromogranin B)
- Crhr1 (corticotropin releasing hormone receptor 1)
- Cyp11a1 (cytochrome P450, family 11, subfamily a, polypeptide 1)
- Egln3 (egl-9 family hypoxia-inducible factor 3)
- Erbb3 (erb-b2 receptor tyrosine kinase 3)
- Lepr (leptin receptor)
- Nr3c1 (nuclear receptor subfamily 3, group C, member 1)
- Ret (ret proto-oncogene)
- Slc23a2 (solute carrier family 23 (nucleobase transporters), member 2)
- Sox10 (SRY (sex determining region Y)-box 10)
- Stx1b (syntaxin 1B)
- Vamp2 (vesicle-associated membrane protein 2)
- Vav2 (vav guanine nucleotide exchange factor 2)
- Vgf (VGF nerve growth factor inducible)

Gene list: MP_ABNORMAL_ADRENAL_MEDULLA_MORPHOLOGY
any structural anomaly of the inner portion of the adrenal gland that consists mainly of chromaffin cells which produce, store and secrete neurotransmitters such as epinephrine and norepinephrine
Exact source: MP:0008289
